Gene set: prodromal
Species: Homo sapiens
Database: Harmonizome dataset GeneRIF Biological Term Annotations
Set type: biological term
Association: gene-biological term associations from literature-supported statements describing functions of genes
Measurement: association by literature curation

Genes (10):
- SLC6A3 (solute carrier family 6 member 3)
- CRP (C-reactive protein)
- HTR2A (5-hydroxytryptamine receptor 2A)
- BDNF (brain derived neurotrophic factor)
- GRN (granulin precursor)
- APOE (apolipoprotein E)
- APP (amyloid beta precursor protein)
- CCL2 (C-C motif chemokine ligand 2)
- MAPT (microtubule associated protein tau)
- DAOA (D-amino acid oxidase activator)
